Acute Migraine
Homo sapiens, Harmonizome dataset DisGeNET Gene-Disease Associations

Link: https://www.disgenet.org/browser/0/1/0/C1740836
Set type: disease
Association: gene-disease associations curated from genetic association studies
Measurement: genetic association by data aggregation from genome-wide association and other genetic association studies

Genes (7):
- AVP (arginine vasopressin)
- CALCA (calcitonin related polypeptide alpha)
- CD274 (CD274 molecule)
- MT-CO2 (mitochondrially encoded cytochrome c oxidase II)
- PTGS2 (prostaglandin-endoperoxide synthase 2)
- PTX3 (pentraxin 3)
- S100A12 (S100 calcium binding protein A12)
